ICD10:D471
Homo sapiens, DISEASES (Jensen lab), knowledge channel; confidence from 1 to 5

Genes annotated directly: confidence 5, MedlinePlus (7):
CALR, JAK2, MPL, ORAI1, STIM1, TET2, THPO
